Organism: Drosophila melanogaster
Source: Alliance of Genome Resources disease annotations
Evidence codes: IEA electronic annotation

Associated genes (2):
- btv (beethoven): implicated via orthology, IEA based on DYNC2H1 (Hsa), Dync2h1 (Mmu)
- Oseg5 (Outer segment 5): implicated via orthology, IEA based on Ift80 (Mmu)

Disease: asphyxiating thoracic dystrophy 3
An asphyxiating thoracic dystrophy that has material basis in homozygous or compound heterozygous mutation in the DYNC2H1 gene on chromosome 11q22.
Identifier: DOID:0110087
Synonyms: ATD3; polydactyly with neonatal chondrodystrophy, type 1; polydactyly with neonatal chondrodystrophy, type 3; polydactyly with neonatal chondrodystrophy, type I; polydactyly with neonatal chondrodystrophy, type III; Saldino-Noonan syndrome
Parent terms: is a asphyxiating thoracic dystrophy; is a autosomal recessive disease
